congenital hip dislocation
Homo sapiens, Harmonizome dataset HPO Gene-Disease Associations

Link: http://compbio.charite.de/hpoweb/showterm?id=HP:0001374
Set type: phenotype
Association: gene-phenotype associations by mapping disease genes to disease phenotypes
Measurement: association by data aggregation

Genes (28):
- ACTA1 (actin alpha 1, skeletal muscle)
- ALDH18A1 (aldehyde dehydrogenase 18 family member A1)
- ATP6V0A2 (ATPase H+ transporting V0 subunit a2)
- CHRM3 (cholinergic receptor muscarinic 3)
- COL1A1 (collagen type I alpha 1 chain)
- COL1A2 (collagen type I alpha 2 chain)
- DHODH (dihydroorotate dehydrogenase (quinone))
- EYA1 (EYA transcriptional coactivator and phosphatase 1)
- FLNA (filamin A)
- HSPG2 (heparan sulfate proteoglycan 2)
- KAT6B (lysine acetyltransferase 6B)
- KIF22 (kinesin family member 22)
- KMT2D (lysine methyltransferase 2D)
- MKKS (MKKS centrosomal shuttling protein)
- NSDHL (NAD(P) dependent 3-beta-hydroxysteroid dehydrogenase NSDHL)
- OFD1 (OFD1 centriole and centriolar satellite protein)
- PIEZO2 (piezo type mechanosensitive ion channel component 2)
- PORCN (porcupine O-acyltransferase)
- PYCR1 (pyrroline-5-carboxylate reductase 1)
- RECQL4 (RecQ like helicase 4)
- RYR1 (ryanodine receptor 1)
- SELENON (selenoprotein N)
- THRA (thyroid hormone receptor alpha)
- TPM2 (tropomyosin 2)
- TPM3 (tropomyosin 3)
- UBE3B (ubiquitin protein ligase E3B)
- WNT7A (Wnt family member 7A)
- ZNF469 (zinc finger protein 469)
